Transcription factor: AHDC1 (AT-hook DNA binding motif containing 1)
Species: Homo sapiens
Database: ChEA3, GTEx co-expression library
Content: the 300 genes whose expression follows the factor's most closely across GTEx samples

Co-expressed genes (300):
RARG, PRR12, DVL2, GTF3C1, TRIM29, ZBTB7C, CCDC120, PIAS3, SOX15, EVPL, PARD6G, JUP, PPP1R13L, NECTIN4, LYPD3, TENT5B, CLTB, PLEKHN1, ZNF750, ARID1B, BICD2, GRHL1, SACK1C, PKP3, TP63,
RHOV, KLF8, CARD14, BNIPL, LDAF1, PKP1, NCCRP1, GPR87, SH3GL1, GJB5, TMEM79, CAPNS2, LY6D, DAPL1, ANKRD35, IRF6, ALDH3B2, NELFA, ALS2CL, RAPGEFL1, LDB1, VPS13D, VANGL2, CDC42BPG, PERP,
GPR157, JMJD7, TFAP2A, PGLYRP3, EXPH5, SPPL3, ZNF512B, EPHX3, TRMT44, SEMA3F, SACK1B, IPPK, EFS, RAB38, FZD10, DSP, SLURP1, PPT2, GRHL3, NECTIN1, STARD3NL, SERPINB5, CENPP, CRYBG2, TMEM237,
DSC3, ARHGEF19, TP53AIP1, EEF2K, DENND2C, SACK1G, MPP7, LAD1, IL20RB, GJB3, ZNF250, TUFT1, RDH13, FOXN1, SULT2B1, SCEL, RELCH, KIAA1671, CERS3, EPS8L1, KRT5, PROM2, TXNDC12, FBXO42, SFT2D1,
C6orf132, ACVR2A, KLK11, HES2, TFAP2C, AHNAK2, HR, TNKS2, NMU, WNT4, IQANK1, PPL, LINC02560, PLA2G4B, GSDMC, IGSF3, RAB25, EFNA3, PLD2, SNX21, CWH43, VPS36, PTK6, SDC1, CTNNBIP1,
DEGS2, NAB1, ADGRF4, ABTB3, INKA1, PARD3, TINCR, SACK1H, IRX4, CLIC3, SFN, PLA2G3, PLEKHG5, ZNF281, TRIM7, MAB21L4, IFNAR1, DUSP7, MIR205HG, ADGRF2P, TMEM40, SUN1, TACSTD2, KMT5A, C1orf35,
REV1, CELSR1, RIPK4, RGS12, UNK, KLF5, JAG1, HS3ST6, SLC39A2, ULK3, PTPN23, LYSMD4, RDH12, RNF225, NYNRIN, MAML3, IVL, AQP3, N4BP3, CHD8, CALML3, EPHB3, WNT7B, KLK8, ZBTB5,
SSH3, PHLDB3, SCRIB, KRT80, SBSN, CLCA2, USH1G, OCA2, CD164L2, RORA, NIPAL1, DAAM1, TANC1, TMEM134, ZNF273, SPEN, TPRXL, LRIG2, COL7A1, MAL2, ZNF185, ERBB2, CASZ1, PSMB10, COXFA4L2,
NR1D1, RASSF10, GLTP, ZMIZ1, GPC1, TPRG1, KLC3, RNF222, S100A14, ZNF22, ENDOU, HES1, NLRX1, ALDH3A2, IFFO2, KLK7, LINC02178, ZNF662, SYT8, TULP3, KRT15, GRHL2, CYP4F22, EVPLL, EPHA2,
INO80D, DUOXA1, PPP2R3C, MINK1, COL17A1, DOP1A, TMPRSS13, CPD, E4F1, BRD1, PGLYRP4, RAI1, PATJ, MTMR1, FHIP1A, RPRD2, BCL9L, GSTP1, RAET1E, NOTCH3, TGM5, TTC39B, LGALS7, DOK1, PPP1R14C,
AMBRA1, CD9, C19orf33, MAFTRR, ASAP3, DMKN, FAM135A, TRIT1, BAIAP2, CAMSAP3, SUFU, C15orf62, MAST4, PLCH2, EPHA1, ARHGEF5, HNRNPA1P33, TMEM184A, STK24, CAPN1, NFIX, SDR9C7, CINP, LINC00640, BICRA,
IL36R, PER2, ZNF133, FBXO3, KCTD11, RALGAPA1, KANSL1, KDM5C, DGCR2, GNG10, BARX2, NIPAL4, SCARNA17, LGALSL, NTF4, RNF39, NAB2, PTPN13, GPR160, GIPC1, MAP3K6, GTPBP3, GTF2IRD1, DSG1, IL36RN
